GO term: coenzyme A diphosphatase activity
Species: Gallus gallus
Database: Gene Ontology annotations
Description: Catalysis of the reaction: an acyl-coenzyme A or its derivatives + H2O = adenosine 3',5'-bisphosphate + an acyl-4'-phosphopantetheine + 2 H+. This reaction can also use coenzyme A as a substrate.
Identifier: GO:0010945
Parent terms: is a pyrophosphatase activity
Aspect: molecular function
Evidence codes: IBA biological aspect of ancestor; IEA electronic annotation; ISS sequence or structural similarity

Genes annotated directly (4):
- NUDT7 (nudix hydrolase 7): enables, IEA
- NUDT8 (nudix hydrolase 8): enables, IEA; IBA
- NUDT19 (nudix hydrolase 19): enables, IEA; ISS
- LOC107057318 (uncharacterized LOC107057318): enables, IEA; IBA
